# eosinophilic meningitis

Organism: Homo sapiens
Source: Harmonizome dataset DISEASES Text-mining Gene-Disease Association Evidence Scores
Set type: disease
Association: gene-disease associations from automated text-mining of biomedical literature
Measurement: association by text-mining

Genes (30):
- MMP9 (matrix metallopeptidase 9)
- IL5 (interleukin 5)
- RAB2A (RAB2A, member RAS oncogene family)
- PLAU (plasminogen activator, urokinase)
- LGMN (legumain)
- ALB (albumin)
- TIMP4 (TIMP metallopeptidase inhibitor 4)
- IL33 (interleukin 33)
- IRAK1 (interleukin 1 receptor associated kinase 1)
- PLAT (plasminogen activator, tissue type)
- GAN (gigaxonin)
- TIMP1 (TIMP metallopeptidase inhibitor 1)
- MIR223 (microRNA 223)
- PGM2 (phosphoglucomutase 2)
- TRAF6 (TNF receptor associated factor 6)
- MMP2 (matrix metallopeptidase 2)
- LAMP1 (lysosome associated membrane protein 1)
- CCL11 (C-C motif chemokine ligand 11)
- MMP12 (matrix metallopeptidase 12)
- MAG (myelin associated glycoprotein)
- CD79A (CD79a molecule)
- KLRK1 (killer cell lectin like receptor K1)
- CCR3 (C-C motif chemokine receptor 3)
- IL13 (interleukin 13)
- TPM1 (tropomyosin 1)
- PLG (plasminogen)
- CCL5 (C-C motif chemokine ligand 5)
- ZHX2 (zinc fingers and homeoboxes 2)
- CD69 (CD69 molecule)
- CNP (2',3'-cyclic nucleotide 3' phosphodiesterase)
